Organism: Canis lupus familiaris
Source: Gene Ontology annotations
Aspect: biological process
Further genes annotated only to more specific terms: 371
Evidence codes: IBA biological aspect of ancestor; IEA electronic annotation; ISS sequence or structural similarity

Genes annotated directly (4):
- CLN5 (CLN5 intracellular trafficking protein): involved in, ISS; IEA
- DNAJB11 (DnaJ heat shock protein family (Hsp40) member B11): involved in, ISS; IEA
- SEC11A (SEC11 homolog A, signal peptidase complex subunit): involved in, IEA; ISS; IBA
- SEC11C (SEC11 homolog C, signal peptidase complex subunit): involved in, IEA; IBA; ISS

Genes annotated directly: involved in, IEA (39):
CIAO1 CALR AIP CASP7 HSP90AA1 HHAT NAA15 TASP1 DHPS LGMN GLRX5 LMF1 ZDHHC20 PRDM16 TMEM260 PAM TSPAN15 GALNT2 IMMP2L CASP9 UBAC1 RNF123 SPCS3 YAE1 A0A8I3PNZ7
A0A8I3MN19 RHBDF2 CASP10 CASP3 ZMPSTE24 BOLA2B CDC37 IMMP1L MBTPS2 CASP8 METAP1 IKBKB AFG3L2 FURIN

Genes annotated directly: involved in, IBA; IEA (5):
CISD3, GZMB, ISCA2, TSPAN33, ZNG1

Genes annotated directly: involved in, IBA (31):
BOLA3 CTSG A0A8I3Q3N7 PRSS61 PRPH2 ISCA1 A0A8I3PQ84 ATOX1 A0A8I3MVS3 A0A8I3N876 PRSS58 GZMA KLK4 KLK5 GZMK RENBP CMA1 A0A8I3RYV1 KLK11 A0A8I3NV42 A0A8I3NJE4 PRSS59 KLK14 PRSS37 KLK10
PRSS57 KLK15A KLK8 NAA11 PRSS51 HM13

Genes annotated directly: involved in, IEA; IBA (6):
A0A8I3PYH6 CIAO2A CIAO2B MMS19 SPCS1 SPCS2

GO term: protein maturation
Any process leading to the attainment of the full functional capacity of a protein.
Identifier: GO:0051604
Parent terms: is a protein metabolic process; part of gene expression
Child terms with annotated genes: protein folding (198); peptidyl-hypusine biosynthetic process (2); protein lipoylation (5); attachment of GPI anchor to protein (5); protein processing (140); protein activation cascade (16); CAAX-box protein maturation (3); GPI anchored protein biosynthesis (28)
